Organism: Bos taurus
Source: Gene Ontology annotations
Aspect: biological process
Evidence codes: IEA electronic annotation

Genes annotated directly (2):
- MIXL1 (Mix paired-like homeobox): involved in, IEA
- MYB (MYB proto-oncogene, transcription factor): involved in, IEA

Further genes annotated to more specific terms (7):
- HES1 (hes family bHLH transcription factor 1)
- HSPA9 (heat shock protein family A (Hsp70) member 9)
- NFE2L2 (NFE2 like bZIP transcription factor 2)
- NOTCH1 (notch receptor 1)
- PCID2 (PCI domain containing 2)
- TCF15 (transcription factor 15)
- TMSB4 (thymosin beta-4-like)

GO term: negative regulation of hematopoietic progenitor cell differentiation
Any process that stops, prevents or reduces the frequency, rate or extent of hematopoietic progenitor cell differentiation.
Identifier: GO:1901533
Synonyms: down regulation of haematopoietic progenitor cell differentiation; down regulation of haemopoietic progenitor cell differentiation; down regulation of hemopoietic progenitor cell differentiation; down-regulation of haematopoietic progenitor cell differentiation; down-regulation of haemopoietic progenitor cell differentiation; down-regulation of hemopoietic progenitor cell differentiation
Parent terms: is a negative regulation of cell differentiation; is a regulation of hematopoietic progenitor cell differentiation
Regulates: negatively regulates hematopoietic progenitor cell differentiation
Child terms with annotated genes: negative regulation of hematopoietic stem cell differentiation (4); negative regulation of lymphoid progenitor cell differentiation (3)
